Organism: Rattus norvegicus
Source: miEAA, GO Annotations indirect mature

microRNAs (1):
rno-miR-124-3p

microRNA set: laminin-1 complex (GO:0005606)
